Transcription factor: TWIST2 (twist family bHLH transcription factor 2)
Species: Homo sapiens
Database: ChEA3 tissue library, breast
Content: genes co-expressed with the factor in samples of this tissue

Co-expressed genes (300):
PID1, TIMP1, IGFBP6, SRPX, FGF7, MME, PDGFRA, GALNT15, RECK, NNMT, TPM2, RCN3, MMP2, CLMP, PTGFR, CNRIP1, FSTL1, TGFBI, RPS6KA2, NID1, GFPT2, IL1R1, DSEL, ITGA5, SPOCK1,
RFX8, LOX, LAMB1, LGALS1, COL6A3, FBLN1, FGF2, SGCB, EHD2, CRTAP, SRPX2, STEAP1, HGF, BDKRB1, EFEMP2, FBN1, FKBP7, FNDC4, VEGFC, FBLN5, RP11-404P21.8, PTX3, GPR176, DENND5A, ZBTB47,
CD248, TNFRSF1A, LAMA4, FOXD1, SNAI2, AKR1C1, FOXF1, NPR2, FOXC2, TK2, DPP4, DDR2, WNT5A, DZIP1, MXRA7, EVC, PAPPA, COL6A1, FSTL3, PCOLCE, TMEM158, TGFBR2, MT2A, JCAD, HOXC8,
FKBP10, MEDAG, HSD11B1, DIRC1, SPON2, ADM, PTGER2, ABL1, CNR1, TWIST1, TFPI2, SELENOM, IL33, AFAP1L1, ZCCHC24, COL6A2, PROCR, TSHZ3, CADM3, FMN2, SHOX2, OAF, GPX8, AOX1, GREM1,
PENK, PLAGL1, HAS2, FADS3, PHC2, PRR16, COPZ2, SH3PXD2B, MT1X, MSC, MRC2, RGL1, KRT34, PLPP1, CLEC11A, MT1L, P4HA3, SLC9B2, LY6K, ELL2, COL5A1, VASN, ADAMTS2, CCDC80, GBE1,
MT1E, LPAR1, PDIA5, MARVELD1, CRISPLD2, PXDC1, MAP4K4, COPS8, CCDC71L, BDKRB2, EMILIN1, KRTAP1-5, CAVIN1, EVC2, KRTAP21-2, C1QTNF1, B3GNT9, PLSCR4, SERPINE1, TNFAIP6, ANGPTL4, CYB5R3, SMPD1, DIXDC1, PLIN3,
ITPRIP, KIRREL1, MAB21L1, PCDH18, C1R, C1RL, ADAMTSL4, TMEM256-PLSCR3, KANK2, TBX15, THY1, SHC1, VKORC1, HS3ST3A1, GAS1, COL4A2, CLIP2, RTL8C, TIMP2, NUMBL, SCARF2, MGAT1, IFNGR2, FHL3, PDGFRB,
GLT8D2, CYGB, RAB34, A4GALT, PLOD1, PLPP3, SVEP1, PRKD1, ANPEP, ADAM12, P3H3, CDH2, CEBPB, LAMC1, PCOLCE2, PRAF2, FSCN1, LRP1, LAMA2, ARHGAP24, COL1A2, BICC1, PPP3CC, LIX1L, S1PR1,
DNER, PLIN2, POM121L9P, TBX18, P4HA2, NUDT11, TSPO, VGLL3, CD99, RHOQ, SPART, UBXN6, DNAJB4, BRI3, PINK1, STX2, GYPC, IFNE, ADH5, AC004231.7, TGFB1I1, C1S, CEBPD, MAPK12, COL4A1,
SERPINE2, CAV1, KIF7, EGFLAM, CLIP3, RBFOX2, H6PD, SH3KBP1, GAS6, NAV1, IFITM3, AIDA, GALNT5, TMEM240, COL8A1, EFEMP1, TIPE3, YBX3, MAP1A, BMP1, STMN2, IFNWP19, HTRA1, MAOA, ENG,
ACKR4, MMP14, SERPINH1, CD68, RP11-903H12.5, HYCC1, COLGALT1, ANTXR2, YAP1P1, INHBA, TRNP1, ESPNL, CAVIN3, PDLIM2, ARL2BP, HS3ST3B1, GJC2, CERCAM, DSE, TSPAN4, MMP19, FOXL1, ADAM33, MLLT1, ABLIM3,
MYDGF, RP11-12D5.5, CACNA2D1, NDN, DLGAP4, SORBS3, AKR1B1, PLEKHA4, C1QL1, DUSP1, PDLIM4, DYRK3, LOXL2, ADH1B, ANGPTL2, CNTNAP1, HLX, NLGN2, RPS20P14, SKI, DKK3, MRGPRF, LARP6, JAZF1, SLC12A4
